Organism: Homo sapiens
Source: Harmonizome dataset GO Cellular Component Annotations 2015
Set type: cellular component

Genes (88):
- AAK1 (AP2 associated kinase 1)
- AP1G1 (adaptor related protein complex 1 subunit gamma 1)
- AP3B2 (adaptor related protein complex 3 subunit beta 2)
- APP (amyloid beta precursor protein)
- AQP2 (aquaporin 2)
- ATP7A (ATPase copper transporting alpha)
- BCAP31 (B cell receptor associated protein 31)
- CLINT1 (clathrin interactor 1)
- CLTC (clathrin heavy chain)
- CLTCL1 (clathrin heavy chain like 1)
- CLVS1 (clavesin 1)
- CLVS2 (clavesin 2)
- CTLA4 (cytotoxic T-lymphocyte associated protein 4)
- DAB2 (DAB adaptor protein 2)
- DENND1A (DENN domain containing 1A)
- DENND1B (DENN domain containing 1B)
- DENND1C (DENN domain containing 1C)
- DVL1 (dishevelled segment polarity protein 1)
- DVL2 (dishevelled segment polarity protein 2)
- ECE1 (endothelin converting enzyme 1)
- ECPAS (Ecm29 proteasome adaptor and scaffold)
- EDN1 (endothelin 1)
- EPN3 (epsin 3)
- FCHO1 (FCH and mu domain containing endocytic adaptor 1)
- FCHO2 (FCH and mu domain containing endocytic adaptor 2)
- FOLR1 (folate receptor alpha)
- FURIN (furin, paired basic amino acid cleaving enzyme)
- GGA2 (golgi associated, gamma adaptin ear containing, ARF binding protein 2)
- GOLGA2 (golgin A2)
- GOPC (golgi associated PDZ and coiled-coil motif containing)
- HAX1 (HCLS1 associated protein X-1)
- HIP1 (huntingtin interacting protein 1)
- HIP1R (huntingtin interacting protein 1 related)
- HSPD1 (heat shock protein family D (Hsp60) member 1)
- IDUA (alpha-L-iduronidase)
- IGF2R (insulin like growth factor 2 receptor)
- KLHL12 (kelch like family member 12)
- LMAN2L (lectin, mannose binding 2 like)
- LMBRD1 (LMBR1 domain containing 1)
- LRP1 (LDL receptor related protein 1)
- MALL (mal, T cell differentiation protein like)
- MLC1 (modulator of VRAC current 1)
- MYO1E (myosin IE)
- MYO6 (myosin VI)
- NUMB (NUMB endocytic adaptor protein)
- OCRL (OCRL inositol polyphosphate-5-phosphatase)
- PACS1 (phosphofurin acidic cluster sorting protein 1)
- PACSIN1 (protein kinase C and casein kinase substrate in neurons 1)
- PCSK9 (proprotein convertase subtilisin/kexin type 9)
- PHETA1 (PH domain containing endocytic trafficking adaptor 1)
- PHETA2 (PH domain containing endocytic trafficking adaptor 2)
- PIK3C2A (phosphatidylinositol-4-phosphate 3-kinase catalytic subunit type 2 alpha)
- RAB14 (RAB14, member RAS oncogene family)
- RAB27B (RAB27B, member RAS oncogene family)
- RAB35 (RAB35, member RAS oncogene family)
- RAB8A (RAB8A, member RAS oncogene family)
- RAB8B (RAB8B, member RAS oncogene family)
- RGS19 (regulator of G protein signaling 19)
- SCAMP1 (secretory carrier membrane protein 1)
- SCYL2 (SCY1 like pseudokinase 2)
- SEC31A (SEC31 homolog A, COPII component)
- SGIP1 (SH3GL interacting endocytic adaptor 1)
- SH3BP4 (SH3 domain binding protein 4)
- SLC2A4 (solute carrier family 2 member 4)
- SNAP91 (synaptosome associated protein 91)
- SNX18 (sorting nexin 18)
- SNX3 (sorting nexin 3)
- SNX9 (sorting nexin 9)
- SORT1 (sortilin 1)
- SPG21 (SPG21 abhydrolase domain containing, maspardin)
- STEAP2 (STEAP2 metalloreductase)
- STON2 (stonin 2)
- STX17 (syntaxin 17)
- STX6 (syntaxin 6)
- TEX261 (testis expressed 261)
- TMED10 (transmembrane p24 trafficking protein 10)
- TMED2 (transmembrane p24 trafficking protein 2)
- TMED9 (transmembrane p24 trafficking protein 9)
- TNK2 (tyrosine kinase non receptor 2)
- UNC13D (unc-13 homolog D)
- VAMP2 (vesicle associated membrane protein 2)
- VAMP3 (vesicle associated membrane protein 3)
- VANGL2 (VANGL planar cell polarity protein 2)
- VTI1A (vesicle transport through interaction with t-SNAREs 1A)
- VWF (von Willebrand factor)
- WIPI1 (WD repeat domain, phosphoinositide interacting 1)
- YIPF5 (Yip1 domain family member 5)
- YIPF6 (Yip1 domain family member 6)

Gene list: coated vesicle
Small membrane-bounded organelle formed by pinching off of a coated region of membrane. Some coats are made of clathrin, whereas others are made from other proteins. (Gene Ontology, GO_0030135)
Link: http://amigo.geneontology.org/amigo/term/GO:0030135
